Organism: Homo sapiens
Source: ChEA3 tissue library, muscle
Content: genes co-expressed with the factor in samples of this tissue

Co-expressed genes (300):
MOSPD2, ALG11, RPL23AP82, CCDC148, NME7, CCDC171, EFHC1, KHDC1, RNASEL, KCNMB3, THUMPD1, DNAH7, CCDC90B, LTO1, SCGB3A2, TBC1D32, RGSL1, DNTTIP2, TCTN1, MTAP, SCD5, PACRGL, SPEF2, MTRFR, IQCF3,
NLRP13, C4orf17, SFT2D2, UTS2B, WHAMMP3, ZNF470, C8orf34, PUS7L, CLN5, SRD5A1, EXD1, TEX9, POTEC, CCDC122, ALPK1, ZNF200, RILPL2, HYDIN, ZNF224, USP33, CCDC169, RFX4, PGBD2, CTD-2311M21.2, SULT1C5P,
CCDC144A, ZNF37A, GOSR1, OLA1P3, ODF2L, CSMD3, CA5B, USH2A, DZANK1, TMEM232, ZNF773, EFCAB11, ABHD12B, CHMP1B2P, RSPRY1, USP17L2, AL023806.1, ZNF585A, HHLA1, CCDC30, VN2R3P, RP11-460G11.2, TRIM4, TMEM45A, CLLU1,
CDH9, CPN2, AC008132.13, EIF4E, ZNF667, TRAPPC3L, DDHD1, OFCC1, CFL1P1, KIAA2012, DYNAP, RAD51D, FCRL5, FAM151B, BEND6, GOLGA2P11, NIBAN3, REXO1L1P, CHIAP2, KLRD1, SHC4, CYB5R4, UPP2, TTC39B, WHAMMP2,
CFAP69, LCLAT1, FAM9B, ADGRF1, TMEM68, INTU, TBC1D8B, DELEC1, ZNF480, LRRK1, OR11A1, RP11-74M13.4, RP11-749H20.3, MYT1L, MOBP, SPTLC3, KCNJ15, TBC1D29P, SLC7A9, ACSM2A, PSMD9, ABCA13, FAM120C, ARHGAP42P5, GALR1,
FAM228B, FOXL2NB, POFUT3, ZNF471, ADH4, CRYBB2P1, DCDC1, LLPH, WTIP, TCAF2, NXNL2, SLC27A5, BLOC1S6, MAB21L3, SFTPB, IGFL4, KIAA1328, PATE4, IYD, PRDM7, TPH2, RP11-331G2.6, UGGT2, EFCAB6, MMS22L,
PLA2G4D, PIK3C2G, RP11-308D16.2, KCNE4, MIPOL1, C13orf42, HRG, ASB3, NANOGP1, CNGB3, ATP5MGL, ZNF780A, RP11-341D18.2, BET1, PPIP5K2, SLC22A25, SCN1A, LRTM3, TMEM212, GRIN2B, BRS3, CYP46A1, OR2H1, ROCK1P1, CCDC125,
A1BG, AC009299.4, AGBL2, B4GALNT2, C1orf141, POU2AF1, RP1-274L7.4, SLC19A4P, FAM111B, TMEM239, UGT2A1, GOLGA6L22, GOLGA8F, HTN1, KYNU, DNAJC10, ZNF37BP, ZNF426, ASTN2, TOPAZ1, NOS2P3, GLYATL1, PABPC1P13, ZNF670-ZNF695, ZNF788P,
ZC3H11D, NAPG, HLA-L, PCSK5, SIGLEC8, XAF1, FCRL3, GNRHR2, SSX6P, ZNF72BP, PIWIL1, XRCC2, GABRG3, PPIAL4G, NEGR1, NPB, TTLL9, EPPIN, ABCC13, SLFN12L, CFAP54, RP11-241F15.3, UNC80, SUCLG2P4, KRABD5,
ZNF571, ZSCAN30, ANKRD20A3P, AOX3P, SULT1B1, LDHAL6CP, FBXO24, RP11-169L17.3, RP11-526D8.7, RDH16, MDH1B, SKINT1L, TPM3P9, C4BPB, RP11-536C10.3, ZFP82, CDKL5, FBXO15, NAALADL2, ST8SIA3, FRK, SPATA31D5P, KCNV1, MC2R, ANKRD36BP2,
RP11-153I24.5, GVQW1, OR7D2, SLC14A2, MORC4, CUBNP1, EFCAB3, MAS1, AC105342.1, FOXD4L5, AC125634.1, INO80C, ST18, FTO, CFAP65, TEX13C, TCP10L3, HCFC2P1, ZNF829, GYG2P1, ATP5F1AP10, BOD1L2, REDIC1, GSTO2, STK33,
AC008072.1, WDPCP, FAM221A, ORC4, CYSLTR1, C12orf60, HELB, AP000705.8, FSIP2, PCDHA4, SPATA6L, KPNA5, TESPA1, GPRC6A, SCML4, TRIM60, ZNF519, ZNF355P, TPK1, ADGRG4, CALB1, FAM227A, RPGRIP1L, SLC35A5, MTCO1P1

Transcription factor: ZNF365 (zinc finger protein 365)
